# Mesenchymal cell, Liver, Hepatocellular Cancer

Organism: Homo sapiens
Source: CellMarker 2.0
Tissue: Liver
Condition: Hepatocellular Cancer

Marker genes (3):
- Vimentin: experiment (PMID 32017145, 33824298)
- TWIST1 (twist family bHLH transcription factor 1): experiment (PMID 32017145)
- N-cadherin: experiment (PMID 33824298)

Cell Ontology: CL:0008019
Papers: Detection of Circulating Tumor Cells and Their Implications as a Biomarker for Diagnosis, Prognostication, and Therapeutic Monitoring in Hepatocellular Carcinoma. Hepatology (Baltimore, Md.) 2020 (PMID 32017145) | Down-regulation of SLC25A20 promotes hepatocellular carcinoma growth and metastasis through suppression of fatty-acid oxidation. Cell death & disease 2021 (PMID 33824298)
